# myoblast development (GO:0048627)

Organism: Homo sapiens
Source: miEAA, GO Annotations indirect mature

microRNAs (16):
hsa-miR-10b-5p, hsa-miR-1264, hsa-miR-143-3p, hsa-miR-149-5p, hsa-miR-302a-3p, hsa-miR-375-3p, hsa-miR-4480, hsa-miR-4668-5p, hsa-miR-4756-3p, hsa-miR-4778-3p, hsa-miR-494-3p, hsa-miR-5582-5p, hsa-miR-652-5p, hsa-miR-6732-3p, hsa-miR-6740-3p, hsa-miR-9-5p
